Organism: Danio rerio
Source: Alliance of Genome Resources disease annotations
Evidence codes: IEA electronic annotation

Associated genes (2):
- sprb: implicated via orthology, IEA based on SPR (Hsa)
- spra: implicated via orthology, IEA based on SPR (Hsa)

Disease: sepiapterin reductase deficiency
A dystonia characterized by sustained muscle contractions with diurnal fluctuations, axial hypotonia, oculogyric crises, delays in motor and cognitive development and severe dopamine and serotonin deficiencies that has material basis in mutation in the SPR gene on chromosome 2p resulting in sepiapterin reductase deficiency.
Identifier: DOID:0111168
Synonyms: dopa-responsive dystonia due to sepiapterin reductase deficiency; DRD due to SRD; SPR deficiency; SRD
Parent terms: is a autosomal dominant disease; is a autosomal recessive disease; is a dystonia; is a inherited metabolic disorder; is a Psychomotor Disorders
